# PRRX1 (paired related homeobox 1)

Organism: Homo sapiens
Source: RegNetwork

Targets (5):
GTF2I, MAFF, MAFG, SOX10, SRF
